# Autosomal recessive ataxia due to PEX2 deficiency

Organism: Homo sapiens
Source: Orphanet rare diseases and associated genes

A rare genetic, peroxisomal disease characterized by childhood or adolescence onset slowly progressing cerebellar ataxia and severe axonal sensorimotor polyneuropathy due to PEX 2 deficieny. Patients develop marked brain atrophy including cerebellum, cerebellar peduncles, and bulbar olives. Gait disturbance, moderate truncal ataxia, moderate cerebellar tremor, mild dysarthria, areflexia, strabismus, hypoacusia and nystagmus were also reported.

Associated genes (1):
- PEX2 (peroxisomal biogenesis factor 2): disease-causing germline mutation(s), PMID:21392394

Identifier: ORPHA:642965
Parent terms: is a Peroxisomal disease; is a Neurometabolic disease; is a Autosomal recessive metabolic cerebellar ataxia
